Set: HP_UNUSUAL_PARASITIC_INFECTION
Species: Homo sapiens
Database: MSigDB 2026.2.Hs, Human Phenotype Ontology
Description: Unusual parasitic infection. An unusual parasitic infection that is regarded as a sign of a pathological susceptibility to infection by a parasite. [PMID:16148530]
Exact source: HP:0020108

Members (11):
- RFXAP (regulatory factor X associated protein)
- RFXANK (regulatory factor X associated ankyrin containing protein)
- CIITA (class II major histocompatibility complex transactivator)
- BLM (BLM RecQ like helicase)
- MBL2 (mannose binding lectin 2)
- IKBKG (inhibitor of nuclear factor kappa B kinase regulatory subunit gamma)
- PIK3CD (phosphatidylinositol-4,5-bisphosphate 3-kinase catalytic subunit delta)
- IL12RB1 (interleukin 12 receptor subunit beta 1)
- CD40LG (CD40 ligand)
- RFX5 (regulatory factor X5)
- IL21R (interleukin 21 receptor)
